# feeds

Organism: Homo sapiens
Source: Harmonizome dataset GeneRIF Biological Term Annotations
Set type: biological term
Association: gene-biological term associations from literature-supported statements describing functions of genes
Measurement: association by literature curation

Genes (8):
- E2F1 (E2F transcription factor 1)
- CHIA (chitinase acidic)
- VIM (vimentin)
- SKP2 (S-phase kinase associated protein 2)
- TP53 (tumor protein p53)
- NUP153 (nucleoporin 153)
- NUP214 (nucleoporin 214)
- EGF (epidermal growth factor)
